Organism: Homo sapiens
Source: Harmonizome dataset GO Molecular Function Annotations 2015
Set type: molecular function

Genes (10):
ACOT4, ACOT7, THEM5, BAAT, ACOT2, GNPAT, ACOT1, PPT1, ACOT8, THEM4

Gene list: palmitoyl-coa hydrolase activity
Catalysis of the reaction: palmitoyl-CoA + H2O = CoA + palmitate. (Gene Ontology, GO_0016290)
Link: http://amigo.geneontology.org/amigo/term/GO:0016290
